GO term: regulation of plasma membrane sterol distribution
Species: Xenopus tropicalis
Database: Gene Ontology annotations
Description: Any process that modulates the proportions or spatial arrangement of sterols in the plasma membrane.
Identifier: GO:0097036
Parent terms: is a plasma membrane organization; is a regulation of membrane lipid distribution
Aspect: biological process
Evidence codes: IEA electronic annotation

Genes annotated directly (1):
- arv1 (ARV1 homolog, fatty acid homeostasis modulator): acts upstream of or within, IEA
